tubular aggregate myopathy 1
Homo sapiens, Alliance of Genome Resources disease annotations

A myopathy that is characterized by the presence of tubular aggregates in myofibrils and has material basis in heterozygous mutation in the STIM1 gene on chromosome 11p15.

Identifier: DOID:0080089
Synonyms: autosomal dominant myotubular myopathy; TAM1
Parent terms: is a autosomal dominant disease; is a Tubular Aggregate Myopathies
Evidence codes: IAGP association of genotype and phenotype; IEA electronic annotation

Associated genes (1):
- STIM1 (stromal interaction molecule 1): implicated via orthology, IEA based on Stim1 (Mmu) | implicated, IAGP
